Organism: Homo sapiens
Source: Harmonizome dataset GeneRIF Biological Term Annotations
Set type: biological term
Association: gene-biological term associations from literature-supported statements describing functions of genes
Measurement: association by literature curation

Genes (11):
ACTA1 BACE1 BACE2 CAMP FOXL2 HRAS MSLN PLN PRG4 SHOC2 TARDBP

Set: loose
